Organism: Homo sapiens
Source: Harmonizome dataset TargetScan Predicted Nonconserved microRNA Targets
Set type: microRNA
Association: target gene-microRNA associations predicted using nonconserved miRNA seed sequences
Measurement: association by computational motif search

Genes (660):
PTP4A2, PTGDR, PSG5, FAT3, FAM168B, GAL3ST3, CTNNA3, AKNAD1, KIF23, MCF2L, MME, CNOT8, TSTD2, NR3C1, ACP3, ADAM29, DCTN5, SERPINA10, ZNF10, P2RY12, M6PR, TSTD1, SLC35F1, DDHD1, NRG1,
RGS13, CORIN, YIPF4, ZNF721, AP3B1, VPS41, ZC2HC1B, KLF5, FOXR2, DNAJC6, CYLC2, ASPH, SNX3, HECTD2, NUP54, HHLA1, NEK11, POTEA, ELK4, CT62, TJP2, LAMP5, NNT, RSPO2, PKP2,
PPP4R3A, CMKLR1, C19orf44, MCIDAS, OOEP, EBF1, CD55, FASTKD2, LAMA3, RTL8B, HTN1, RFC4, FNIP2, DNAI4, SH3BGRL, THRSP, GGPS1, TNFRSF9, PCDH7, FANCF, GINS4, XPO4, TPD52L3, HTN3, E2F1,
ERAP1, GLRA3, INSYN2A, CETN2, NUDT15, IPO11, TMEM144, KCNV1, DCC, COL12A1, ELMOD2, NDUFA2, UBE2D4, PACC1, TRIM8, SLC9A4, MND1, ZER1, RIMBP3C, RIMBP3B, BCDIN3D, DNAH11, RPGRIP1L, EML1, PLAT,
PHLDA1, LSG1, DOK3, ATG4A, OTX2, RBM18, RIMBP3, ACAA1, KRABD4, ALB, CAST, RPS6KA5, MMP13, SCYL3, RHCE, B3GALT1, VPS37A, SNHG28, PRP4K, DCX, SOX3, KL, SPINK6, C15orf40, CSTF1,
VEPH1, SET, RAI14, ZNF709, FAM133A, LINC02902, ZBTB37, ISX, IGDCC3, AHSA2P, TTLL2, HSPH1, GPR171, CHN1, CACNG2, AS3MT, UBE2N, RBM7, CYP19A1, HERPUD1, ARLN, SLC49A4, MMACHC, C1QTNF7, PSMA8,
MBTPS2, LCOR, CNTNAP2, IRGQ, NDST3, FKBP3, THRAP3, MCM6, SLC25A40, ACSL3, VSIG10L, SON, FBXO47, RGS2, FMO2, COL4A1, SACM1L, ENY2, CWC22, MOB1B, DCAF4L2, SLC52A1, ADRA2A, NOM1, C11ORF48,
FOXN3, TRIM67, CCNG1, TENT5D, VPS35L, TRIM2, TM4SF20, RELA, PCDHGC5, PCDHGC4, PCDHGA1, TIMP3, PCDHGA2, PCDHGA3, PCDHGA8, ZSCAN26, APOL4, SIAH1, SZT2, C2orf69, RBM11, EYA2, ADAM17, LINGO2, QRSL1,
PCDHGA10, PCDHGA9, EOGT, PCDHGA11, LYSMD2, ZMAT1, FOXL2, UPRT, SMARCA2, OSBPL1A, AGTR1, PCDHGC3, PDHA2, PPME1, CEP135, PCDHGA12, GNG5, PCDHGB6, ATAT1, MED19, PCDHGB5, DSG3, MBP, PCDHGB4, ZSCAN12,
NCOR1, ATXN7, ATPAF1, PCDHGB3, MOB3B, GOLT1B, ZFP69, UBFD1, PCDHGA5, PCDHGA7, PCDHGA6, SLC16A2, PCDHGB2, PCDHGB1, DNAJC21, PCDHGB7, ANO4, PCDHGA4, LRRC14, RSU1, CAAP1, ZNF648, IFT57, RND2, TSEN15,
MEF2A, ARL4A, CLLU1, NACC2, CLEC17A, MEIG1, HBEGF, ORMDL1, RPEL1, CLRN1, REPS2, NUDT16, TRAPPC13, TDP1, PRMT6, ANXA3, AKT3, ELOVL6, TXK, NR3C2, PDE3B, COCH, MFN2, DOCK10, RNF222,
ROBO4, SIX1, WDR47, NOS1, RPE, FRYL, CFAP46, USH2A, PICALM, RASSF10, LRRTM1, DMP1, RANBP3, FBXL2, MTMR4, PJA1, STXBP5, PIGH, DIRAS3, FRMD6, HYDIN, TKTL2, PPP1R2, C16orf82, ZNF20,
NAMPT, MPP1, UQCR11, DISC1, SYNPO2, DACT2, NAA25, ASB5, MAP4K3, SLC25A24, TRIM32, PTRH2, SPATA2, GTF2B, LIN54, DECR2, SCML4, RIMKLA, WDR11, RRP7A, EDN3, C22orf39, THBS1, SAP30BP, ARHGAP28,
PCNP, ZNF197, SPATA16, RNASE9, ZNF681, KCNK1, CRBN, STAMBP, KIF3A, ODF2, MAB21L3, TJP1, NR2E1, ASB1, STMP1, POC1B-GALNT4, SPG11, FLVCR1, COG2, ARL17A, MCF2, TBX6, NUP160, COL8A2, SPATA3,
USP50, SPATA31D4, NOMO1, DNAJC5B, PDCD1LG2, MYO5A, RS1, MS4A6A, SPATA13, ABLIM1, GLB1L2, EXPH5, GRM5, PPP4R4, NCOA6, CARF, TARS3, PPM1E, PTDSS1, CIT, CDC14B, NOMO2, AOX1, NOMO3, RBM17,
POLM, IFRD1, COL1A1, RDX, ABCE1, GALNT4, UBE2Q2, HOXC9, SVEP1, MALL, KCNS1, LMAN2L, BORCS7, IPCEF1, GLT1D1, TUT7, SLC6A14, JAKMIP2, RELN, DSC3, ZNF782, LUC7L3, PPFIA2, PI4K2B, NR1I2,
KDM4C, ALG10, GRIN2B, ARGFX, LPO, IBTK, BEST3, MB21D2, ADAMTS19, DGKB, C5AR1, LAMP2, CCDC121, P3H2, NUMB, G6PC1, TMEM127, EMCN, LGALS8, KCNMB2, ALG10B, TBC1D8B, OGN, QTRT2, DNAJC27,
C6, KIF5A, MTSS1, CBX1, KLB, PRC1, UPF3B, WDR26, PIGA, PRLR, RLIM, ERCC6, EMP2, BHMT, EGLN1, HES6, CCDC62, SIRPD, KIF5B, BTBD9, SEPHS1, C21orf91, GPBP1, TMEM42, RAD51B,
TSLIG3A, DGKI, MAP3K11, MYO9A, NOC3L, NPY2R, MCM3, HNRNPC, ZNF214, EMC10, MTSS2, RWDD3, BHLHE40, TBC1D1, CNOT10, SPSB1, NPDC1, MCM10, CYB5R5, DIO1, CTSS, PABIR2, BID, MYO9B, MIGA1,
BBS4, MCFD2, TMEM212, SHC3, TSPEAR, MEAF6, OPRM1, UFSP2, BFAR, FGL2, PNKD, NBEA, CNGA2, HM13, CDNF, F7, TMEM69, SIRPB1, IQCE, CAMK2G, TTYH3, MRPS27, AARSD1, LEO1, OPRK1,
TK2, MOV10, H2BC18, NEUROG3, ZFP36, ADAMTS3, FBXO48, UROC1, RFT1, MRPL35, ADCK2, SEPSECS, SEPTIN14, CBLN4, TSPAN3, FAS, RNF113B, RFWD3, ZNF24, LRRC8C, TUBGCP3, UBE4B, PLEKHA3, MLX, GPR39,
RFX7, ABTB2, C1orf94, WASF3, ZNF143, SFXN1, MED11, ZNF80, ERP44, WDR43, ZNF611, TBC1D14, CALCRL, ALS2, AHDC1, FNDC3B, GOLM2, TADA2B, IVD, GFI1B, KCNIP4, CD180, TPST2, MYDGF, ASF1A,
RAB27A, GATC, BEX3, PAQR3, LRRC3B, H2BW2, ODC1, CHMP4B, RIIAD1, SMARCAL1, DYRK1A, ZNF497, CARD8, ACADL, ASMTL, TBX18, RAB10, JARID2, NRXN3, SYT14, TSPAN18, COL11A1, PROM1, AMFR, ZNF470,
ARMC9, TM4SF18, LAMB4, ANAPC7, DLX1, FERMT2, IGSF8, HNRNPR, STIM2, FBXO45, RNF128, FOXRED2, CBX2, GCOM1, CEACAM1, HSD17B13, PDE4B, USP31, VEGFA, SEPTIN8, ZNF518A, EGFR, TLR7, SF3A1, PCGF1,
RERG, CNDP2, BCKDHB, ZNF561-AS1, PIBF1, EID1, SLC34A2, NDUFA10, TPBG, RIPOR1, HK2, CACNG4, RABGEF1, TRIQK, DOCK5, DEXI, NUCB2, GASK1B, PUDP, EVI2A, GBP7, RBBP6, MEOX1, NKAIN3, SEPTIN2,
MEGF9, C9orf78, XAF1, BCL2L15, ENOPH1, LARP4, NSA2, MTHFD2L, NMD3, CAVIN2, HS3ST1, PAFAH2, SHC4, ELMOD1, ZNF480, MRC2, CARD6, PJVK, ZNF211, C15orf61, PCTP, TSHZ1, PAX7, SH3BGRL2, ZNF84,
MFAP5, TRIM55, ANKRD34C, ATF7, FBXW2, RB1, SMS, STX3, EIF1AY, UBE2E2

Gene list: hsa-miR-3140-3p
Link: http://www.targetscan.org/cgi-bin/targetscan/vert_70/targetscan.cgi?mirg=hsa-miR-3140-3p
